regulation of endocytosis
Aspergillus nidulans FGSC A4, Gene Ontology annotations

Any process that modulates the frequency, rate or extent of endocytosis.

Identifier: GO:0030100
Parent terms: is a regulation of transport; is a regulation of cellular component organization
Regulates: regulates endocytosis
Child terms with annotated genes: positive regulation of endocytosis (2); regulation of receptor-mediated endocytosis (2)
Aspect: biological process
Evidence codes: IBA biological aspect of ancestor

Genes annotated directly (3):
- ANIA_09072 (Rab family GTPase rabF): involved in, IBA
- ANIA_02222 (GTPase-activating protein GCS1): involved in, IBA
- ANIA_05106 (Rab family GTPase rabT): involved in, IBA

Further genes annotated to more specific terms (2):
bimG hulA
